Organism: Homo sapiens
Source: Harmonizome dataset Pathway Commons Protein-Protein Interactions
Set type: interacting protein
Association: protein-protein associations from low-throughput or high-throughput protein-protein interaction data
Measurement: association by data aggregation

Genes (1016):
ABCA1, ABCA9, ABCB1, ABI1, ABR, ABRA, ACACA, ACACB, ACAP2, ACOT11, ACSF2, ACTC1, ACTN4, ADAM10, ADAMTS20, ADNP, ADRM1, AGK, AGPAT1, AHNAK, AHNAK2, AIDA, AIFM2, AJAP1, AKT1S1,
ALDH3A2, ALPK3, ANAPC7, ANKFY1, ANKRD11, ANLN, ANXA1, ANXA11, ANXA2, ANXA3, ANXA4, ANXA5, ANXA6, ANXA7, ANXA9, AP1G1, AP1M2, AP1S1, AP2A1, AP2A2, AP2B1, AP2M1, AP3B1, AP3D1, AP3M1,
AP3S1, AP4B1, APP, APPL2, ARAF, ARAP1, ARAP3, ARCN1, ARF1, ARF4, ARF6, ARFGAP1, ARFGEF1, ARFGEF2, ARFRP1, ARG1, ARHGAP1, ARHGAP17, ARHGAP18, ARHGAP35, ARHGAP8, ARHGEF1, ARHGEF10L, ARHGEF2, ARHGEF26,
ARID4B, ARID5B, ARL1, ARL15, ARL2, ARL5A, ARL6IP1, ARL8A, ARL8B, ASAH1, ASPSCR1, ATG3, ATG5, ATG7, ATM, ATP5F1C, ATP5PO, ATP6V0C, ATP6V0D1, ATP6V1A, ATP6V1B2, ATP6V1C1, ATP6V1C2, ATP6V1D, ATP6V1E1,
ATP6V1G1, ATP6V1H, ATR, AURKB, BAHCC1, BAIAP2, BAZ1A, BAZ1B, BCAP29, BCAP31, BCCIP, BET1, BICRA, BIN1, BLOC1S1, BLOC1S2, BLOC1S4, BLOC1S5, BLOC1S6, BNIP1, BPTF, BRCA2, BRD10, BRWD1, BUB1,
C4A, CAB39, CACNA1G, CACYBP, CADPS2, CALCOCO2, CALD1, CALM1, CALR, CANX, CASK, CAVIN3, CBFB, CCDC50, CCM2L, CCNB1, CCNB2, CCND1, CDC23, CDC26, CDC42, CDC42BPB, CDC42BPG, CDC42EP1, CDC42SE2,
CDC45, CDC5L, CDCA5, CDIPT, CDK1, CDK11A, CDK2, CDK4, CDK5, CDK5RAP2, CDV3, CENPV, CEP170, CEP55, CFAP91, CFL1, CHAF1B, CHD3, CHD4, CHEK1, CHMP1A, CHMP1B, CHMP2A, CHMP5, CHMP6,
CHP1, CIB1, CISD2, CKAP4, CKAP5, CLASP2, CLCN7, CLEC11A, CLN5, CLPB, CLSTN1, CLTA, CLTC, CLU, CNN2, CNOT11, CNOT4, CNPY3, CNTN5, COG3, COG4, COG5, COMMD3, COPB1, COPB2,
COPE, COPG1, COPZ1, CPLX1, CPNE1, CPNE3, CPSF2, CROCC, CSF1, CSMD2, CSNK1A1, CSNK1D, CSNK2A2, CTBP1, CTNNB1, CTNND1, CTR9, CTSA, CUX1, CYBA, CYP2U1, DACT1, DCTN2, DCTN3, DDX24,
DDX47, DDX51, DENND3, DENND6B, DGKK, DGKQ, DHX58, DIAPH1, DIDO1, DIP2B, DIRAS2, DNAH8, DNAJB12, DNM1L, DNM2, DNMBP, DOCK1, DOCK5, DOCK6, DOP1B, DPM1, DST, DTNBP1, DUSP15, DUSP3,
DYNC1H1, DYNC1I2, DYNC1LI1, DYNC1LI2, DYNLL1, DYNLRB1, ECSIT, EED, EGFR, EHD1, EHD4, EHHADH, EIF2B1, EIF2B2, EIF2B3, EIF2B4, EIF2B5, EIF2D, ELFN1, ELMO3, EP400, EPB41L2, EPB41L5, EPC1, EPHA2,
EPHB2, EPS8, EPS8L2, EPS8L3, ERBB3, ERBIN, ERGIC1, ERGIC2, ERGIC3, ERLIN1, ERLIN2, ERP44, ESCO1, ESCO2, ESPL1, ETV3, ETV6, EXOC1, EXOC2, EXOC3, EXOC4, EXOC5, EXOC6, EXOC7, EXOC8,
EXOSC1, EXPH5, FAF2, FAM117B, FANCD2, FANCM, FASTKD1, FERMT1, FERMT3, FGD3, FGD4, FIG4, FLII, FLNA, FLNB, FLOT1, FN1, FNBP1L, FOSL2, FOXC2, FRMD6, FRMPD3, FRMPD4, FZD10, FZR1,
GAA, GABRR1, GADD45GIP1, GALC, GAPVD1, GBA1, GBF1, GDI2, GEMIN5, GFPT1, GIGYF2, GLYR1, GM2A, GNA11, GNAI1, GNAI2, GNAI3, GNAQ, GNAS, GNB1, GOLGA7, GOLIM4, GOLPH3, GOLPH3L, GOLT1B,
GOPC, GOSR1, GOSR2, GPR158, GPRC5A, GRB2, GRIPAP1, GRTP1, GSK3B, GTF3C4, GTPBP1, H1-1, H2AC4, H2AZ1, H2BC14, H3-3A, HADHB, HAUS1, HAUS3, HAX1, HCFC1, HCFC2, HDAC8, HGS, HIP1,
HIP1R, HIRA, HK1, HLA-B, HLA-C, HMGA1, HNRNPC, HOOK1, HOOK2, HOXA10, HOXB5, HSD17B4, HSPA1B, HSPB1, HTT, IGF2BP2, IL16, IL1B, ILK, ILKAP, IMMT, INSM1, IPCEF1, IQGAP1, IQGAP2,
IQGAP3, IRF9, IST1, ITGAL, ITPK1, JAK1, JUN, KALRN, KANK2, KARS1, KCNG3, KHDRBS1, KIAA0319, KIF11, KIF12, KIF1A, KIF20B, KIF2A, KIF4A, KIF5B, KIFC1, KLC1, KLC2, KLC4, KLF10,
KMT2A, KNTC1, LAMP1, LAMP2, LAMTOR3, LANCL1, LBX2, LCN1, LCN12, LCN1P1, LEMD3, LGALS1, LGALS7B, LGMN, LGR5, LIMS1, LIN7C, LMO7, LOX, LRBA, LRCH4, LRP10, LRP1B, LSG1, LUZP1,
LYN, MAD2L1, MAGEB10, MAGI1, MAP1A, MAP1S, MAP2K2, MAP2K3, MAP2K4, MAP3K1, MAP3K5, MAP3K7, MAP7D1, MAPK1, MAPK13, MAPK14, MAPK3, MAPK7, MAPK8, MAPK8IP3, MAPKAPK2, MAPKAPK3, MAPRE1, MARK2, MAST4,
MATN4, MAX, MCF2L2, MCM2, MCM4, MCTP2, MED12L, MFHAS1, MIB1, MIDEAS, MISP, MOB1B, MON2, MOSPD2, MRGBP, MRPL14, MRTFA, MTOR, MTRF1, MUC3A, MUC5AC, MVB12A, MVP, MYC, MYH9,
MYO18A, MYO1D, MYO6, MYO7B, MYOF, NAAA, NAGLU, NAIP, NAPA, NAPG, NAV3, NCAPG, NCOR1, NCOR2, NCSTN, NEDD1, NEK6, NEK9, NEU1, NF1, NF2, NFIL3, NIBAN2, NKIRAS2, NOMO2,
NPC1L1, NPR1, NPTX2, NRAS, NRBP1, NRDC, NSF, NSMCE2, NSMCE3, NUDC, NUP50, NUP98, OBSCN, OPHN1, OSBP, OSBPL10, OSBPL11, OSBPL3, OSBPL8, OTUD4, OXSR1, PACSIN2, PADI2, PALB2, PALD1,
PCBP2, PCNA, PCTP, PCYOX1, PDCD4, PDCD6, PDCD6IP, PDHA2, PDLIM4, PDS5A, PDZD8, PFDN2, PGAM5, PGD, PHB1, PHB2, PHF20, PHF6, PHLDA2, PHLDA3, PICK1, PIK3C2B, PIK3R1, PIK3R4, PIN1,
PITPNA, PITPNB, PITPNM1, PITX2, PKM, PKN2, PLA2G4A, PLA2G4B, PLEC, PLEK2, PLEKHA1, PLEKHA2, PLEKHA5, PLEKHA7, PLEKHF2, PLEKHG3, PLEKHH1, PLIN3, PLK1, PLOD2, PLS1, PMF1, PML, POLG, POLR3A,
POP4, PPA2, PPIP5K2, PPM1A, PPM1B, PPP1CA, PPP1CB, PPP1R12A, PPP1R7, PPP1R9B, PPP2CA, PPP2R1B, PPP2R2A, PPP2R3B, PPP4R3A, PPP5C, PPT1, PRAF2, PREX2, PRG4, PRKAA1, PRKAB1, PRKAG1, PRKAR1B, PRKAR2A,
PRKCD, PRKDC, PRR11, PRRC2A, PSAP, PSEN1, PSMA3, PSMC1, PSMD2, PTBP1, PTK2, PTK2B, PTP4A1, PTPN1, PTPN6, PTPN9, QPCTL, RAB10, RAB11B, RAB11FIP5, RAB13, RAB14, RAB17, RAB18, RAB19,
RAB1A, RAB1B, RAB20, RAB21, RAB23, RAB25, RAB2A, RAB33B, RAB35, RAB3GAP1, RAB3GAP2, RAB43, RAB5A, RAB5B, RAB5C, RAB6A, RAB7A, RAB8A, RAB9A, RABAC1, RABEP1, RABL2A, RABL3, RABL6, RAC1,
RACGAP1, RACK1, RAD21, RAD50, RAD51, RAG1, RALA, RALB, RALGAPA1, RAN, RANBP1, RANBP17, RANGAP1, RAP1A, RAP1GDS1, RAP2B, RAPGEF4, RASL11A, RB1, RBFA, RBFOX2, RBM10, RBM39, RBX1, REPS1,
RFX7, RHEB, RHOA, RHOF, RHOG, RHOT1, RHOT2, RIC8A, RIF1, RIMS1, RIMS2, RIN1, RINT1, RMND1, RNF2, ROCK1, RPL26L1, RPP30, RPRD2, RPS16, RPS2, RPS21, RPS27L, RPS6KA1, RPS6KA3,
RPS6KA4, RPS6KA5, RRAS, RRAS2, RRM1, RRP1B, RSF1, RSU1, RTN3, RUFY1, RUNX1, RUNX2, SACM1L, SACS, SAMD9L, SAR1A, SBNO2, SCAMP1, SCAMP2, SCAMP3, SCAMP4, SCARB2, SCFD1, SCFD2, SCP2,
SCYL1, SDF4, SDHA, SEC11C, SEC22B, SEC23A, SEC31A, SEC61A1, SEC61B, SEC61G, SEL1L, SELENBP1, SEPTIN10, SEPTIN11, SEPTIN14, SEPTIN2, SEPTIN7, SEPTIN8, SEPTIN9, SERPINH1, SETX, SFT2D2, SFT2D3, SGK3, SGO1,
SGO2, SH2D3A, SH3BP1, SH3GL2, SH3GLB1, SH3GLB2, SH3RF1, SHANK2, SHB, SHD, SHE, SIGMAR1, SIPA1L3, SIRT7, SKP1, SLC25A10, SLC25A33, SLC30A9, SMAD2, SMAD4, SMARCA5, SMC1A, SMC2, SMC3, SMC4,
SMC6, SMTN, SMYD4, SNAP23, SNAP29, SNAPIN, SNF8, SNPH, SNRPD2, SNRPF, SNTB2, SNX1, SNX12, SNX13, SNX14, SNX15, SNX17, SNX19, SNX2, SNX27, SNX3, SNX4, SNX5, SNX6, SNX7,
SNX8, SNX9, SPATA31H1, SPC25, SPECC1, SPECC1L, SPTBN1, SQOR, ST6GALNAC6, STAG1, STAG2, STAM, STAMBPL1, STARD10, STARD5, STARD7, STAT1, STAT3, STAT5A, STAT5B, STAT6, STEAP3, STK38, STK39, STOML2,
STX12, STX16, STX17, STX18, STX3, STX4, STX5, STX7, STXBP2, STXBP3, SUCLG1, SUCLG2, SUMO1, SWAP70, SYK, SYNE1, SYNE2, SYNJ2BP, TAF2, TAGLN2, TAOK1, TAOK3, TAP1, TAP2, TBC1D1,
TBC1D10B, TBC1D15, TBC1D17, TBC1D4, TBC1D9B, TBL2, TDG, TEC, TELO2, TENM2, TEX2, TFRC, TGFBRAP1, TJP1, TJP2, TLN1, TLN2, TM9SF1, TMED1, TMED10, TMEM131L, TMOD3, TMPRSS11A, TNFAIP8, TNFRSF18,
TNK1, TNPO1, TNR, TNS2, TOM1, TP53BP2, TPH1, TPP1, TPX2, TRABD2A, TRAK1, TRAP1, TRAPPC3, TRAPPC4, TRAPPC5, TRIM24, TRIM28, TRPM1, TRRAP, TSC1, TSG101, TTC19, TTI1, TUBA4A, TUBB3,
TUBB6, TUBGCP2, TUFM, TXLNA, TXLNG, TXN, UBA1, UBA52, UBC, UBTF, UCHL3, UHRF1, ULK3, UNC93B1, UQCRFS1, URGCP, USE1, USH1C, USO1, USP10, USP36, USP48, USP8, USP9X, VAC14,
VAMP3, VAMP7, VAMP8, VAPA, VAPB, VASP, VAV2, VIPAS39, VPS11, VPS16, VPS18, VPS25, VPS26A, VPS28, VPS29, VPS33A, VPS33B, VPS35, VPS36, VPS37B, VPS39, VPS45, VPS4A, VPS4B, VPS51,
VPS52, VRK1, VTA1, VTI1A, WAPL, WASF2, WASH2P, WASHC2A, WASHC4, WASHC5, WASL, WDFY1, WDFY3, WFDC5, WIPF1, WLS, XKRX, XPO4, XPO7, XPOT, XYLT1, YAF2, YIF1A, YKT6, ZBTB18,
ZBTB40, ZC3H18, ZC3H7B, ZFHX3, ZFPL1, ZFYVE1, ZNF106, ZNF354B, ZNF541, ZNF586, ZNF703, ZNF740, ZW10, ZWILCH, ZWINT, ZZEF1

Set: PDS5B
PDS5 cohesin associated factor B. This gene encodes a protein that interacts with the conserved protein complex termed cohesion. The cohesion complex holds together sister chromatids and facilitates accurate chromosome segregation during mitosis and meiosis. This protein is also a negative regulator of cell proliferation and may be a tumor-suppressor gene. [provided by RefSeq, May 2010] (NCBI Entrez Gene Database, 23047)
Link: http://www.ncbi.nlm.nih.gov/gene/23047
